TBA (M166)
Homo sapiens, Blood transcription modules (Li and others, 2014)

Genes (17):
- ABCA8 (ATP binding cassette subfamily A member 8)
- AMOTL2 (angiomotin like 2)
- C1S (complement C1s)
- C7 (complement C7)
- CHL1 (cell adhesion molecule L1 like)
- CHRDL1 (chordin like 1)
- ECM2 (extracellular matrix protein 2)
- FMO3 (flavin containing dimethylaniline monoxygenase 3)
- GFRA1 (GDNF family receptor alpha 1)
- GHR (growth hormone receptor)
- IGF2 /// INS-IGF2
- NNMT (nicotinamide N-methyltransferase)
- OLFML3 (olfactomedin like 3)
- OSMR (oncostatin M receptor)
- PDGFRA (platelet derived growth factor receptor alpha)
- PDGFRB (platelet derived growth factor receptor beta)
- TNC (tenascin C)
